Organism: Homo sapiens
Source: DisGeNET, all sources
Class: Disease or Syndrome

Score 0.3 or more (1):
AGT

Score 0.1 to 0.3 (5):
SLC4A1, SLC4A2, SLC26A3, AIP, USP8

Score below 0.1, mostly text-mined (19):
REN, GPHN, ADCY6, CASR, CFTR, CLCNKB, GABRA2, HADHA, TLX2, KCNK2, NOS3, PTH, SLC8A1, SLC12A1, SURF1, TRPC4, SLC4A4, EFS, SARS2

Disease: Alkalosis
UMLS: C0002063
